Cell type: Germinal center B cell, Undefined, B-cell Lymphoma
Species: Homo sapiens
Database: CellMarker 2.0
Cell Ontology: CL:0000844
Papers: The contribution of HGAL/GCET2 in immunohistological algorithms: a comparative study in 424 cases of nodal diffuse large B-cell lymphoma. Modern pathology : an official journal of the United States and Canadian Academy 2012 (PMID 22743653)
Tissue: Undefined
Condition: B-cell Lymphoma

Marker genes (1):
- GCSAM (germinal center associated signaling and motility): reported as GCET2, HGAL; experiment (PMID 22743653)
